Organism: Homo sapiens
Source: GTRD 20.06 (part 1 of 12)
Method: at least one ChIP-seq meta-cluster of the factor in the promoter, -1000 to +100 bp from the transcription start site

Bound genes (33178):
5S_rRNA A1BG A1BG-AS1 A2M A2M-AS1 A2ML1 A3GALT2 A4GALT AAAS AACS AACSP1 AADACL4 AADACP1 AADAT AAGAB AAK1 AAMDC AAMP AANAT AAR2 AARD AARS1 AARS2 AARSD1 AASDH
AASDHPPT AASS AATBC AATF ABALON ABAT ABCA1 ABCA10 ABCA11P ABCA13 ABCA15P ABCA17P ABCA2 ABCA3 ABCA4 ABCA5 ABCA6 ABCA7 ABCA8 ABCA9-AS1 ABCB1 ABCB10 ABCB4 ABCB5 ABCB6
ABCB7 ABCB8 ABCB9 ABCC1 ABCC10 ABCC11 ABCC12 ABCC13 ABCC2 ABCC3 ABCC4 ABCC5 ABCC5-AS1 ABCC8 ABCC9 ABCD1 ABCD1P2 ABCD2 ABCD3 ABCD4 ABCE1 ABCF1 ABCF2 ABCF3 ABCG1
ABCG2 ABCG4 ABCG5 ABCG8 ABHD1 ABHD10 ABHD11 ABHD12 ABHD12B ABHD13 ABHD14A ABHD14A-ACY1 ABHD14B ABHD15 ABHD16A ABHD16B ABHD17A ABHD17B ABHD17C ABHD18 ABHD2 ABHD3 ABHD4 ABHD5 ABHD6
ABHD8 ABI1 ABI2 ABI3 ABI3BP ABITRAM ABL1 ABL2 ABLIM1 ABLIM2 ABLIM3 ABO ABR ABRA ABRACL ABRAXAS1 ABRAXAS1P1 ABRAXAS2 ABT1 ABTB1 ABTB2 ABTB3 AC000035.1 AC000067.1 AC000068.2
AC000403.1 AC001226.1 AC002069.2 AC002091.1 AC002094.4 AC002128.1 AC002128.2 AC002310.2 AC002310.4 AC002347.2 AC002368.1 AC002398.2 AC002401.1 AC002456.1 AC002470.1 AC002472.1 AC002480.2 AC002480.4 AC002511.1 AC002558.3 AC002563.1 AC003070.1 AC003092.1 AC003101.2 AC003102.1
AC003688.2 AC003965.2 AC003982.1 AC003986.1 AC003986.2 AC003986.3 AC003988.1 AC003991.1 AC004023.1 AC004053.1 AC004080.4 AC004148.1 AC004156.1 AC004160.1 AC004232.1 AC004233.3 AC004241.4 AC004263.1 AC004461.2 AC004466.2 AC004466.3 AC004470.1 AC004471.1 AC004494.1 AC004522.3
AC004528.1 AC004528.2 AC004542.1 AC004543.1 AC004551.1 AC004584.1 AC004584.3 AC004597.1 AC004637.1 AC004656.1 AC004672.2 AC004691.1 AC004702.1 AC004706.1 AC004754.1 AC004771.2 AC004771.3 AC004771.4 AC004801.3 AC004803.1 AC004817.3 AC004825.2 AC004828.1 AC004832.4 AC004837.3
AC004839.2 AC004854.2 AC004869.2 AC004870.4 AC004877.1 AC004882.2 AC004895.1 AC004908.2 AC004917.1 AC004943.1 AC005005.3 AC005009.1 AC005013.1 AC005019.2 AC005046.1 AC005070.3 AC005082.1 AC005096.1 AC005100.1 AC005154.3 AC005154.4 AC005160.1 AC005162.2 AC005224.1 AC005225.1
AC005225.2 AC005225.3 AC005229.4 AC005244.2 AC005253.1 AC005256.1 AC005262.2 AC005277.1 AC005280.1 AC005288.1 AC005304.1 AC005304.3 AC005306.1 AC005323.1 AC005323.2 AC005324.5 AC005329.2 AC005329.3 AC005332.1 AC005332.2 AC005332.4 AC005339.1 AC005342.1 AC005342.2 AC005379.1
AC005381.1 AC005387.2 AC005391.1 AC005392.1 AC005394.1 AC005482.1 AC005486.1 AC005520.5 AC005523.1 AC005529.1 AC005537.1 AC005538.1 AC005540.1 AC005544.1 AC005544.2 AC005546.1 AC005562.1 AC005580.1 AC005586.2 AC005597.1 AC005606.1 AC005606.2 AC005609.2 AC005609.5 AC005614.1
AC005618.1 AC005618.2 AC005625.1 AC005632.3 AC005695.3 AC005696.1 AC005696.2 AC005703.4 AC005722.4 AC005726.1 AC005736.2 AC005740.4 AC005746.1 AC005746.2 AC005746.3 AC005753.1 AC005757.1 AC005759.1 AC005776.2 AC005779.2 AC005785.1 AC005786.2 AC005789.1 AC005828.3 AC005828.4
AC005837.4 AC005841.1 AC005845.1 AC005856.1 AC005901.1 AC005908.2 AC005912.2 AC005920.1 AC005920.2 AC005920.4 AC005921.2 AC005954.2 AC005972.1 AC005972.3 AC005999.1 AC006003.1 AC006013.1 AC006017.1 AC006026.3 AC006027.1 AC006058.1 AC006058.3 AC006063.1 AC006064.1 AC006111.1
AC006115.1 AC006116.5 AC006116.9 AC006150.1 AC006157.1 AC006159.2 AC006205.1 AC006213.2 AC006237.1 AC006238.1 AC006262.3 AC006299.1 AC006305.1 AC006305.2 AC006435.1 AC006435.3 AC006441.3 AC006449.1 AC006449.2 AC006449.6 AC006450.1 AC006450.2 AC006482.1 AC006483.2 AC006487.2
AC006504.7 AC006511.4 AC006538.1 AC006547.2 AC006547.3 AC006581.1 AC006946.2 AC006947.1 AC006960.3 AC006967.2 AC006974.1 AC006974.2 AC007014.2 AC007029.1 AC007036.2 AC007036.3 AC007099.2 AC007100.1 AC007193.1 AC007193.2 AC007220.1 AC007223.1 AC007250.1 AC007283.1 AC007292.3
AC007298.1 AC007314.1 AC007347.1 AC007349.1 AC007375.3 AC007378.1 AC007384.1 AC007405.2 AC007405.3 AC007423.1 AC007448.3 AC007463.1 AC007493.2 AC007496.1 AC007513.1 AC007556.1 AC007563.2 AC007570.1 AC007598.1 AC007601.2 AC007620.2 AC007631.1 AC007637.1 AC007656.2 AC007663.3
AC007663.4 AC007679.1 AC007686.3 AC007728.3 AC007731.3 AC007786.3 AC007787.1 AC007795.1 AC007834.1 AC007878.1 AC007879.1 AC007879.2 AC007879.3 AC007881.2 AC007881.3 AC007922.1 AC007922.3 AC007923.4 AC007950.1 AC007950.2 AC007953.1 AC007991.2 AC007991.3 AC007993.2 AC007996.1
AC007998.4 AC008060.2 AC008060.4 AC008063.2 AC008080.3 AC008083.3 AC008083.4 AC008115.1 AC008115.3 AC008121.2 AC008149.1 AC008268.1 AC008269.1 AC008269.2 AC008395.1 AC008403.3 AC008406.2 AC008406.3 AC008415.1 AC008438.2 AC008440.3 AC008443.4 AC008494.3 AC008507.2 AC008522.1
AC008525.2 AC008539.1 AC008543.5 AC008555.3 AC008567.2 AC008569.1 AC008572.1 AC008592.2 AC008601.1 AC008608.2 AC008622.2 AC008635.1 AC008641.1 AC008652.1 AC008655.1 AC008655.2 AC008659.1 AC008662.1 AC008667.1 AC008667.3 AC008667.4 AC008676.1 AC008686.1 AC008687.3 AC008703.1
AC008731.1 AC008734.2 AC008735.1 AC008735.2 AC008735.4 AC008736.2 AC008738.1 AC008738.2 AC008738.3 AC008738.5 AC008738.7 AC008741.1 AC008743.1 AC008750.5 AC008759.2 AC008760.2 AC008761.1 AC008763.1 AC008764.6 AC008764.7 AC008799.2 AC008808.1 AC008825.1 AC008870.3 AC008875.1
AC008878.3 AC008878.4 AC008883.1 AC008897.2 AC008906.1 AC008914.1 AC008940.1 AC008945.1 AC008992.1 AC008993.3 AC009035.1 AC009041.1 AC009041.3 AC009041.4 AC009061.1 AC009063.1 AC009063.3 AC009065.1 AC009065.5 AC009065.6 AC009065.7 AC009086.2 AC009087.1 AC009088.1 AC009088.3
AC009093.2 AC009093.4 AC009097.2 AC009097.4 AC009102.1 AC009102.2 AC009117.2 AC009118.1 AC009118.2 AC009119.2 AC009120.2 AC009126.1 AC009133.2 AC009133.3 AC009133.4 AC009148.1 AC009152.1 AC009154.2 AC009163.1 AC009163.7 AC009229.1 AC009229.2 AC009229.3 AC009242.1 AC009292.2
AC009309.1 AC009318.2 AC009318.3 AC009336.2 AC009403.2 AC009486.1 AC009487.1 AC009487.3 AC009495.1 AC009495.3 AC009509.2 AC009511.2 AC009522.1 AC009542.1 AC009560.1 AC009570.1 AC009630.2 AC009630.3 AC009686.1 AC009686.2 AC009704.2 AC009716.1 AC009720.1 AC009779.5 AC009812.1
AC009831.1 AC009948.3 AC009950.1 AC009955.3 AC009955.4 AC009961.1 AC009974.1 AC009975.2 AC009988.1 AC010132.1 AC010132.4 AC010139.1 AC010163.1 AC010183.1 AC010185.1 AC010198.1 AC010201.1 AC010205.1 AC010223.1 AC010271.2 AC010273.3 AC010280.1 AC010307.3 AC010319.3 AC010319.5
AC010320.1 AC010325.2 AC010326.3 AC010327.5 AC010333.3 AC010335.1 AC010336.1 AC010336.2 AC010336.3 AC010336.6 AC010401.1 AC010422.2 AC010445.1 AC010463.2 AC010463.3 AC010486.2 AC010487.3 AC010504.1 AC010519.1 AC010525.1 AC010530.1 AC010536.2 AC010536.3 AC010542.4 AC010542.5
AC010547.2 AC010551.1 AC010551.3 AC010618.2 AC010632.1 AC010641.1 AC010654.1 AC010680.3 AC010719.1 AC010729.2 AC010731.2 AC010735.2 AC010745.4 AC010761.2 AC010761.4 AC010761.5 AC010761.6 AC010768.2 AC010776.2 AC010883.1 AC010894.3 AC010907.2 AC010913.1 AC010969.1 AC010969.2
AC010973.2 AC010976.1 AC010980.1 AC010997.2 AC010997.3 AC010997.5 AC011005.4 AC011257.1 AC011287.1 AC011337.1 AC011363.1 AC011369.1 AC011374.1 AC011389.2 AC011410.1 AC011445.1 AC011445.2 AC011450.1 AC011455.1 AC011456.1 AC011461.1 AC011462.2 AC011465.1 AC011466.1 AC011466.3
AC011468.3 AC011468.5 AC011472.4 AC011473.1 AC011473.2 AC011474.2 AC011474.3 AC011479.2 AC011479.3 AC011483.1 AC011484.1 AC011491.3 AC011495.2 AC011495.3 AC011498.1 AC011498.2 AC011498.3 AC011498.6 AC011500.3 AC011509.1 AC011510.1 AC011511.3 AC011516.1 AC011518.1 AC011524.2
AC011586.1 AC011595.1 AC011601.1 AC011603.3 AC011611.2 AC011676.1 AC011676.4 AC011726.3 AC011731.1 AC011747.2 AC011773.1 AC011815.1 AC011815.2 AC011840.3 AC011840.4 AC011891.2 AC011897.1 AC011899.3 AC011939.2 AC012038.1 AC012038.2 AC012065.4 AC012103.1 AC012150.1 AC012150.2
AC012157.2 AC012254.1 AC012306.2 AC012307.1 AC012313.7 AC012313.9 AC012322.1 AC012358.3 AC012360.2 AC012363.1 AC012363.2 AC012366.1 AC012368.1 AC012368.2 AC012370.1 AC012404.2 AC012409.1 AC012409.4 AC012414.5 AC012442.2 AC012451.1 AC012456.1 AC012456.2 AC012485.1 AC012485.2
AC012506.2 AC012506.3 AC012508.1 AC012508.2 AC012510.1 AC012513.1 AC012531.1 AC012557.1 AC012574.1 AC012588.1 AC012615.1 AC012615.2 AC012615.4 AC012615.5 AC012640.3 AC012676.1 AC012676.3 AC013356.3 AC013356.4 AC013391.2 AC013394.1 AC013403.2 AC013436.1 AC013451.2 AC013452.2
AC013480.1 AC013546.1 AC013549.3 AC013553.3 AC013565.3 AC013714.1 AC013724.1 AC013726.1 AC013731.1 AC013762.1 AC015468.3 AC015563.2 AC015631.1 AC015660.3 AC015712.1 AC015712.4 AC015712.7 AC015722.1 AC015722.2 AC015726.1 AC015726.2 AC015795.1 AC015802.1 AC015802.3 AC015802.4
AC015802.5 AC015813.1 AC015813.4 AC015819.1 AC015819.2 AC015845.2 AC015849.2 AC015849.4 AC015853.1 AC015853.2 AC015871.4 AC015878.2 AC015908.4 AC015909.3 AC015911.2 AC015911.3 AC015911.9 AC015912.1 AC015912.3 AC015917.2 AC015961.2 AC015967.1 AC015977.2 AC016027.1 AC016027.3
AC016229.2 AC016257.1 AC016396.1 AC016396.2 AC016405.1 AC016405.2 AC016526.4 AC016556.1 AC016687.2 AC016700.3 AC016722.1 AC016722.3 AC016735.1 AC016737.2 AC016738.1 AC016745.2 AC016751.2 AC016773.1 AC016831.1 AC016876.3 AC016907.2 AC016933.1 AC016949.1 AC016957.2 AC017002.1
AC017015.2 AC017048.3 AC017053.1 AC017074.2 AC017083.1 AC017100.1 AC017104.1 AC017116.1 AC018358.1 AC018445.1 AC018450.1 AC018521.2 AC018521.3 AC018521.6 AC018521.7 AC018529.1 AC018552.2 AC018552.3 AC018553.1 AC018553.2 AC018557.2 AC018558.1 AC018558.2 AC018607.1 AC018616.1
AC018648.1 AC018653.1 AC018653.3 AC018680.1 AC018685.1 AC018685.2 AC018690.1 AC018695.4 AC018695.6 AC018730.1 AC018731.1 AC018742.1 AC018755.1 AC018761.2 AC018761.3 AC018761.4 AC018766.1 AC018878.1 AC018904.2 AC018926.2 AC018953.1 AC019103.1 AC019118.1 AC019118.2 AC019131.1
AC019131.2 AC019133.1 AC019193.2 AC019193.3 AC019197.1 AC019209.1 AC019209.3 AC019211.1 AC019254.1 AC019254.2 AC019257.2 AC019349.1 AC020558.1 AC020558.2 AC020559.1 AC020611.2 AC020612.3 AC020656.2 AC020658.2 AC020658.5 AC020659.2 AC020661.2 AC020661.4 AC020663.2 AC020743.2
AC020743.3 AC020765.2 AC020891.1 AC020900.1 AC020905.1 AC020907.4 AC020908.3 AC020910.5 AC020922.3 AC020922.4 AC020928.2 AC020931.1 AC020934.2 AC020978.4 AC020978.5 AC021016.3 AC021087.4 AC021134.1 AC021188.1 AC021224.1 AC021242.3 AC021422.1 AC021439.1 AC021491.1 AC021491.3
AC021534.1 AC021549.1 AC021594.2 AC021678.2 AC021739.2 AC021739.5 AC021785.1 AC021979.2 AC022001.3 AC022007.1 AC022034.4 AC022035.1 AC022087.1 AC022098.2 AC022098.4 AC022113.1 AC022144.1 AC022146.2 AC022148.1 AC022148.2 AC022154.1 AC022166.2 AC022167.1 AC022167.2 AC022182.1
AC022188.1 AC022201.2 AC022211.1 AC022306.2 AC022306.3 AC022364.1 AC022392.1 AC022395.1 AC022400.2 AC022447.2 AC022498.1 AC022509.3 AC022509.4 AC022535.1 AC022537.1 AC022613.2 AC022634.2 AC022679.2 AC022706.1 AC022726.2 AC022762.1 AC022778.1 AC022784.3 AC022784.6 AC022884.1
AC022903.1 AC022915.3 AC022916.1 AC022966.1 AC022973.4 AC023034.1 AC023043.4 AC023051.1 AC023078.1 AC023128.1 AC023137.1 AC023300.1 AC023302.1 AC023310.4 AC023347.1 AC023389.1 AC023394.1 AC023403.1 AC023421.2 AC023442.3 AC023449.2 AC023481.1 AC023509.3 AC023511.1 AC023632.6
AC023669.1 AC023790.2 AC023794.5 AC023794.6 AC023813.1 AC023824.1 AC023825.2 AC023830.3 AC023906.3 AC024075.2 AC024257.5 AC024267.6 AC024270.2 AC024361.3 AC024451.4 AC024559.1 AC024560.1 AC024575.1 AC024610.2 AC024614.4 AC024651.2 AC024681.2 AC024884.2 AC024909.1 AC025031.4
AC025048.1 AC025154.1 AC025165.5 AC025171.4 AC025183.3 AC025187.1 AC025259.1 AC025262.1 AC025265.2 AC025271.3 AC025278.1 AC025280.1 AC025280.2 AC025283.2 AC025287.2 AC025370.1 AC025437.2 AC025437.4 AC025437.5 AC025442.1 AC025465.1 AC025580.3 AC025752.1 AC025754.1 AC025766.1
AC025810.1 AC025822.2 AC025947.1 AC026124.1 AC026124.2 AC026191.1 AC026202.1 AC026202.2 AC026202.3 AC026316.2 AC026333.4 AC026336.3 AC026347.1 AC026355.2 AC026355.3 AC026356.1 AC026356.2 AC026368.1 AC026458.2 AC026469.1 AC026470.3 AC026471.1 AC026471.3 AC026471.4 AC026471.5
AC026495.1 AC026523.1 AC026620.1 AC026688.2 AC026691.1 AC026726.1 AC026740.1 AC026770.1 AC026780.1 AC026803.2 AC026950.2 AC026979.3 AC026992.1 AC027018.1 AC027020.2 AC027031.2 AC027088.1 AC027097.2 AC027243.1 AC027243.2 AC027279.1 AC027279.2 AC027290.1 AC027307.1 AC027307.3
AC027449.1 AC027451.1 AC027575.2 AC027601.3 AC027601.4 AC027644.3 AC027682.2 AC027682.3 AC027682.4 AC027682.5 AC027682.6 AC027688.2 AC027763.2 AC027796.1 AC027801.1 AC027801.4 AC027808.2 AC034102.3 AC034102.6 AC034102.7 AC034114.2 AC034206.1 AC034213.1 AC034223.1 AC034236.3
AC034238.2 AC034245.1 AC035139.1 AC036214.2 AC037441.2 AC037459.2 AC039056.2 AC040169.3 AC040174.1 AC040914.1 AC040934.1 AC040936.1 AC040963.1 AC040977.1 AC044798.1 AC044802.2 AC044839.2 AC044849.1 AC044873.1 AC046158.2 AC048341.2 AC048383.1 AC051619.4 AC051619.6 AC051619.7
AC051619.8 AC051649.1 AC053503.4 AC053503.5 AC055716.3 AC055717.2 AC055811.1 AC055811.3 AC058791.1 AC060234.3 AC061961.1 AC061975.4 AC062004.1 AC062015.1 AC063923.2 AC063926.1 AC063944.3 AC063947.1 AC063962.1 AC063965.1 AC063976.1 AC063977.6 AC064801.1 AC064805.1 AC064807.3
AC064834.1 AC064836.2 AC064836.3 AC064852.1 AC064853.1 AC067747.1 AC067750.1 AC067751.1 AC067817.2 AC067852.3 AC067930.1 AC067930.3 AC067960.1 AC067969.2 AC068014.1 AC068025.1 AC068058.1 AC068134.2 AC068189.1 AC068205.1 AC068205.2 AC068234.3 AC068295.1 AC068385.1 AC068389.1
AC068389.2 AC068413.1 AC068418.1 AC068418.2 AC068473.2 AC068473.5 AC068580.1 AC068594.1 AC068672.1 AC068675.1 AC068724.1 AC068790.4 AC068790.6 AC068790.7 AC068790.9 AC068831.6 AC068880.3 AC068898.1 AC068898.2 AC068987.1 AC068987.2 AC068993.2 AC069120.1 AC069148.1 AC069185.1
AC069209.1 AC069213.1 AC069234.5 AC069285.2 AC069437.1 AC069503.1 AC069503.3 AC072062.1 AC073046.1 AC073050.1 AC073052.2 AC073062.1 AC073133.2 AC073176.1 AC073218.1 AC073263.1 AC073263.2 AC073283.2 AC073314.1 AC073333.1 AC073342.2 AC073343.2 AC073389.1 AC073508.3 AC073525.1
AC073530.1 AC073578.2 AC073610.2 AC073655.1 AC073655.2 AC073657.1 AC073842.2 AC073864.1 AC073896.4 AC073912.1 AC073912.2 AC073957.1 AC073957.2 AC073964.1 AC074011.1 AC074032.1 AC074044.1 AC074050.2 AC074050.3 AC074050.4 AC074099.1 AC074131.1 AC074135.1 AC074135.2 AC074138.1
AC074183.1 AC074194.1 AC074212.1 AC074237.1 AC074286.1 AC074327.1 AC074344.2 AC074389.3 AC076968.1 AC077690.1 AC078778.1 AC078789.1 AC078802.1 AC078842.2 AC078846.1 AC078850.2 AC078852.1 AC078852.2 AC078880.4 AC078905.1 AC078909.1 AC078922.1 AC078929.1 AC078960.1 AC078962.1
AC078962.3 AC079015.1 AC079031.1 AC079031.2 AC079070.1 AC079171.1 AC079174.1 AC079178.1 AC079203.2 AC079226.1 AC079226.2 AC079298.1 AC079305.1 AC079305.3 AC079310.1 AC079313.2 AC079336.1 AC079336.4 AC079352.1 AC079384.1 AC079414.1 AC079414.3 AC079447.1 AC079584.2 AC079598.1
AC079610.1 AC079612.2 AC079684.1 AC079760.1 AC079766.1 AC079790.1 AC079793.1 AC079834.2 AC079907.1 AC079915.1 AC079949.1 AC079949.2 AC080013.5 AC080013.6 AC080038.2 AC080078.1 AC080129.1 AC080188.1 AC083801.2 AC083841.2 AC083841.3 AC083843.2 AC083864.1 AC083880.1 AC083900.1
AC084018.1 AC084018.2 AC084024.3 AC084036.1 AC084082.1 AC084116.1 AC084125.1 AC084125.3 AC084125.4 AC084211.1 AC084291.1 AC084346.1 AC084398.2 AC084706.1 AC084756.1 AC084781.1 AC084809.1 AC084824.3 AC084864.1 AC084866.2 AC084871.1 AC087164.1 AC087190.2 AC087222.1 AC087235.2
AC087239.1 AC087276.2 AC087280.2 AC087284.1 AC087289.1 AC087289.2 AC087289.5 AC087311.2 AC087362.2 AC087379.2 AC087388.1 AC087392.5 AC087393.2 AC087399.1 AC087481.3 AC087501.3 AC087521.1 AC087521.3 AC087588.2 AC087612.1 AC087620.1 AC087623.1 AC087623.2 AC087627.1 AC087672.1
AC087741.1 AC087749.2 AC087752.3 AC087752.4 AC087854.1 AC087897.2 AC089987.2 AC089998.2 AC089999.2 AC090044.1 AC090099.1 AC090115.1 AC090116.1 AC090125.1 AC090164.2 AC090164.3 AC090181.2 AC090193.1 AC090206.1 AC090229.1 AC090236.2 AC090241.3 AC090260.1 AC090358.1 AC090360.1
AC090377.1 AC090398.1 AC090409.1 AC090409.2 AC090503.2 AC090510.2 AC090517.2 AC090527.1 AC090527.3 AC090559.2 AC090578.2 AC090587.2 AC090607.5 AC090617.1 AC090630.1 AC090692.1 AC090739.1 AC090753.1 AC090791.1 AC090826.2 AC090844.2 AC090907.1 AC090912.1 AC090948.1 AC090948.2
AC090957.1 AC090970.2 AC090983.1 AC091027.1 AC091043.1 AC091045.1 AC091053.1 AC091057.4 AC091062.1 AC091096.1 AC091132.2 AC091133.1 AC091133.3 AC091152.2 AC091153.2 AC091173.1 AC091179.1 AC091180.3 AC091180.5 AC091212.1 AC091271.1 AC091493.1 AC091544.2 AC091563.1 AC091564.2
AC091564.5 AC091564.6 AC091588.1 AC091729.2 AC091730.1 AC091814.1 AC091819.2 AC091820.2 AC091849.2 AC091917.2 AC091946.1 AC091965.1 AC091979.2 AC092067.1 AC092068.1 AC092112.1 AC092117.1 AC092118.2 AC092119.3 AC092120.1 AC092127.1 AC092139.1 AC092140.2 AC092143.2 AC092155.1
AC092171.2 AC092171.4 AC092265.1 AC092279.1 AC092295.1 AC092296.4 AC092327.2 AC092336.1 AC092376.1 AC092422.1 AC092431.1 AC092435.1 AC092436.3 AC092447.4 AC092447.8 AC092468.1 AC092535.4 AC092542.1 AC092567.1 AC092574.2 AC092590.1 AC092608.1 AC092634.4 AC092667.1 AC092674.1
AC092675.1 AC092675.2 AC092687.2 AC092687.3 AC092720.1 AC092745.1 AC092746.1 AC092747.1 AC092757.2 AC092794.1 AC092800.1 AC092803.1 AC092807.2 AC092807.3 AC092811.1 AC092818.1 AC092828.1 AC092868.2 AC092902.2 AC092944.1 AC092966.1 AC092994.1 AC093010.2 AC093010.3 AC093072.1
AC093117.1 AC093152.1 AC093157.2 AC093249.2 AC093277.1 AC093334.1 AC093388.1 AC093424.1 AC093458.1 AC093459.1 AC093484.2 AC093496.1 AC093503.1 AC093503.2 AC093512.1 AC093520.1 AC093585.1 AC093591.2 AC093599.1 AC093620.1 AC093627.3 AC093627.7 AC093677.2 AC093689.1 AC093702.1
AC093726.1 AC093732.1 AC093732.2 AC093734.1 AC093766.1 AC093843.1 AC093904.1 AC093904.4 AC093915.1 AC095032.2 AC095057.2 AC095057.3 AC096536.2 AC096577.1 AC096586.1 AC096588.1 AC096649.1 AC096677.2 AC096711.2 AC096736.1 AC096745.2 AC096920.1 AC096992.2 AC096996.2 AC097358.2
AC097372.1 AC097381.2 AC097381.3 AC097478.2 AC097478.3 AC097532.2 AC097634.2 AC097639.1 AC097641.2 AC097724.1 AC098479.1 AC098587.1 AC098614.1 AC098649.1 AC098820.3 AC098828.2 AC098850.2 AC098934.4 AC099063.1 AC099066.1 AC099329.1 AC099343.2 AC099398.1 AC099508.1 AC099509.2
AC099518.6 AC099524.1 AC099541.1 AC099552.3 AC099554.1 AC099567.1 AC099681.2 AC099684.3 AC099753.1 AC099786.3 AC099811.1 AC099811.5 AC100768.1 AC100775.1 AC100778.1 AC100778.3 AC100781.1 AC100788.1 AC100791.2 AC100791.3 AC100793.2 AC100797.1 AC100803.3 AC100830.2 AC100835.1
AC100843.1 AC100847.1 AC100861.2 AC100871.2 AC100872.2 AC102945.1 AC102953.2 AC103563.2 AC103591.3 AC103681.2 AC103691.1 AC103691.2 AC103702.1 AC103724.3 AC103739.1 AC103739.2 AC103740.2 AC103764.1 AC103794.1 AC103808.5 AC103809.1 AC103855.3 AC103876.1 AC103925.1 AC103952.1
AC103996.3 AC104002.3 AC104063.1 AC104066.3 AC104116.1 AC104123.1 AC104129.1 AC104184.1 AC104187.1 AC104316.2 AC104365.3 AC104389.2 AC104389.5 AC104393.1 AC104411.1 AC104417.2 AC104457.2 AC104461.1 AC104463.1 AC104472.1 AC104506.1 AC104521.1 AC104532.2 AC104534.1 AC104564.2
AC104564.3 AC104564.4 AC104564.5 AC104623.1 AC104640.1 AC104653.2 AC104662.2 AC104664.1 AC104695.4 AC104758.2 AC104758.4 AC104777.1 AC104961.1 AC104964.2 AC104984.1 AC104984.5 AC104985.1 AC105020.1 AC105020.5 AC105020.6 AC105094.2 AC105105.1 AC105105.3 AC105137.2 AC105150.1
AC105180.1 AC105219.2 AC105265.4 AC105275.1 AC105275.2 AC105345.1 AC105384.1 AC105390.1 AC105393.1 AC105393.2 AC105398.1 AC105415.1 AC105429.1 AC105924.1 AC105935.1 AC105935.2 AC106028.2 AC106028.4 AC106706.1 AC106738.1 AC106739.1 AC106744.1 AC106744.2 AC106745.1 AC106782.5
AC106789.1 AC106795.2 AC106795.3 AC106799.1 AC106820.3 AC106820.4 AC106858.1 AC106871.1 AC106873.1 AC106874.1 AC106875.2 AC106886.3 AC107029.2 AC107072.1 AC107074.1 AC107241.1 AC107294.1 AC107294.3 AC107308.1 AC107373.2 AC107375.1 AC107396.1 AC107884.2 AC107958.3 AC107973.1
AC107980.1 AC107993.1 AC108002.1 AC108025.1 AC108058.1 AC108067.1 AC108102.1 AC108134.2 AC108134.3 AC108136.1 AC108142.1 AC108449.1 AC108449.2 AC108463.2 AC108472.1 AC108482.1 AC108488.1 AC108673.2 AC108673.3 AC108721.1 AC108865.1 AC108868.2 AC109309.1 AC109322.1 AC109347.2
AC109349.1 AC109449.1 AC109460.1 AC109462.2 AC109462.3 AC109464.1 AC109464.2 AC109471.1 AC109479.3 AC109492.1 AC109927.2 AC110058.1 AC110285.4 AC110285.5 AC110285.6 AC110716.1 AC110760.1 AC110769.1 AC110769.2 AC111152.2 AC111170.1 AC111182.1 AC111194.1 AC111198.1 AC112176.1
AC112187.3 AC112219.2 AC112220.2 AC112236.2 AC112484.1 AC112503.1 AC112512.1 AC112721.1 AC112721.2 AC112907.1 AC112907.3 AC113133.1 AC113189.1 AC113194.1 AC113382.2 AC113391.1 AC113391.2 AC113398.2 AC113615.1 AC114271.1 AC114284.1 AC114341.1 AC114488.3 AC114489.1 AC114730.1
AC114730.2 AC114737.3 AC114741.1 AC114763.2 AC114781.2 AC114803.1 AC114939.1 AC114956.1 AC114956.3 AC115099.1 AC115618.1 AC115622.1 AC116003.3 AC116021.1 AC116025.2 AC116036.2 AC116348.3 AC116351.2 AC116366.1 AC116456.1 AC116913.1 AC117383.1 AC117386.1 AC117394.2 AC117462.1
AC117473.1 AC117498.1 AC117500.3 AC117522.2 AC118344.1 AC118553.1 AC118555.1 AC118658.1 AC118754.2 AC118755.2 AC118758.3 AC119396.1 AC119403.1 AC119424.1 AC119427.1 AC119677.1 AC120024.1 AC120042.1 AC120114.2 AC120498.10 AC120498.2 AC120498.6 AC120498.8 AC120498.9 AC121338.1
AC121338.2 AC121757.1 AC121761.2 AC121764.1 AC122136.1 AC122138.1 AC122688.2 AC122710.1 AC122719.2 AC123595.1 AC123595.2 AC123786.1 AC123905.1 AC123912.1 AC123912.4 AC124066.1 AC124067.2 AC124067.4 AC124276.1 AC124283.1 AC124283.3 AC124312.3 AC124312.4 AC124319.2 AC124784.1
AC124944.1 AC125494.1 AC125603.1 AC125603.3 AC125611.3 AC125613.1 AC125807.2 AC126118.1 AC126175.2 AC126177.3 AC126177.8 AC126178.1 AC126696.1 AC126755.3 AC126763.1 AC126768.1 AC126768.2 AC126773.6 AC127002.2 AC127024.2 AC127024.5 AC127029.2 AC127459.1 AC127496.2 AC127496.3
AC127496.4 AC127496.5 AC127496.6 AC127521.1 AC127522.1 AC128687.2 AC128709.1 AC128709.3 AC129492.2 AC129507.3 AC129510.1 AC129915.3 AC130343.2 AC130371.1 AC130371.2 AC130650.2 AC130895.1 AC131009.3 AC131157.1 AC131212.1 AC131235.3 AC131254.2 AC131274.1 AC131274.4 AC131934.1
AC131971.1 AC132216.1 AC132217.1 AC132872.1 AC132872.2 AC132938.1 AC133065.1 AC133106.1 AC133539.1 AC133540.1 AC133550.3 AC133552.5 AC133919.1 AC133919.2 AC133961.1 AC134043.2 AC134312.1 AC134312.2 AC134312.3 AC134312.4 AC134312.6 AC134349.1 AC134508.1 AC134682.1 AC134772.1
AC134775.1 AC135012.1 AC135012.2 AC135048.2 AC135048.3 AC135050.3 AC135050.4 AC135050.5 AC135166.1 AC135178.2 AC135178.4 AC135279.4 AC135371.1 AC135388.1 AC135457.1 AC135507.1 AC135782.2 AC135782.3 AC136475.3 AC136475.4 AC136475.5 AC136475.7 AC136475.8 AC136475.9 AC136489.1
AC136777.1 AC137579.1 AC137590.1 AC137590.2 AC137630.2 AC137630.3 AC137630.4 AC137834.2 AC137894.1 AC137936.1 AC138028.3 AC138028.4 AC138028.5 AC138028.6 AC138123.1 AC138207.1 AC138207.4 AC138230.1 AC138360.1 AC138466.1 AC138466.3 AC138512.1 AC138646.1 AC138761.4 AC138904.3
AC138932.2 AC138932.5 AC139100.1 AC139100.2 AC139149.1 AC139493.2 AC139530.1 AC139768.1 AC139887.1 AC139887.3 AC140118.1 AC140658.2 AC140725.1 AC141586.3 AC142472.1 AC144450.1 AC144831.1 AC144836.1 AC145124.1 AC145207.1 AC145207.2 AC145207.7 AC145285.2 AC145285.3 AC145285.6
AC145423.2 AC145423.3 AC147067.1 AC147067.2 AC147651.3 AC148476.1 AC148477.4 AC211433.2 AC211476.2 AC231533.1 AC233280.1 AC233309.1 AC233701.1 AC233702.9 AC233728.1 AC233992.1 AC233992.3 AC239799.1 AC239800.2 AC239803.1 AC241644.3 AC242426.2 AC242426.3 AC242842.1 AC242988.1
AC243547.2 AC243571.2 AC243585.1 AC243585.2 AC243773.1 AC243773.2 AC243829.1 AC243829.2 AC243830.2 AC243960.1 AC243960.3 AC243965.2 AC244034.2 AC244035.2 AC244100.2 AC244197.2 AC244250.1 AC244453.2 AC244517.11 AC244517.4 AC244517.7 AC245014.1 AC245014.3 AC245041.2 AC245052.1
AC245052.7 AC245060.2 AC245100.1 AC245100.6 AC245140.2 AC245164.1 AC245427.1 AC245519.1 AC245519.2 AC245884.1 AC245884.8 AC246785.3 AC246787.2 AC247036.1 AC254629.1 AC254633.1 ACAA1 ACAA2 ACACA ACACB ACAD10 ACAD11 ACAD8 ACAD9 ACADL
ACADM ACADS ACADSB ACADVL ACAN ACAP1 ACAP2 ACAP3 ACAT1 ACAT2 ACBD3 ACBD4 ACBD5 ACBD7 ACCS ACCSL ACD ACE ACE2 ACER1 ACER2 ACER3 ACHE ACIN1 ACKR1
ACKR2 ACKR3 ACKR5 ACLY ACNATP ACO1 ACO2 ACO2P1 ACOT1 ACOT11 ACOT12 ACOT13 ACOT2 ACOT4 ACOT6 ACOT7 ACOT8 ACOT9 ACOX1 ACOX2 ACOX3 ACOXL ACP1 ACP2 ACP3
ACP4 ACP5 ACP6 ACP7 ACRBP ACRP1 ACSBG1 ACSBG2 ACSF2 ACSF3 ACSL1 ACSL3 ACSL4 ACSL5 ACSL6 ACSL6-AS1 ACSM1 ACSM3 ACSS1 ACSS2 ACSS3 ACTA1 ACTA2 ACTB ACTBP1
ACTBP14 ACTE1P ACTG1 ACTG1P14 ACTG1P16 ACTG1P19 ACTG1P22 ACTG1P23 ACTG1P25 ACTG2 ACTL11P ACTL6A ACTL6B ACTL8 ACTMAP ACTN1 ACTN1-DT ACTN2 ACTN3 ACTN4 ACTR10 ACTR1A ACTR1B ACTR2 ACTR3
ACTR3B ACTR3C ACTR3P2 ACTR5 ACTR6 ACTR8 ACVR1 ACVR1B ACVR1C ACVR2A ACVR2B ACVR2B-AS1 ACVRL1 ACY1 ACY3 ACYP1 ACYP2 AD000671.3 ADA ADA2 ADAD1 ADAD2 ADAD2-AS1 ADAM10 ADAM11
ADAM12 ADAM15 ADAM17 ADAM18 ADAM19 ADAM2 ADAM22 ADAM23 ADAM28 ADAM29 ADAM30 ADAM32 ADAM33 ADAM3A ADAM5 ADAM6 ADAM7-AS2 ADAM8 ADAM9 ADAMDEC1 ADAMTS1 ADAMTS10 ADAMTS12 ADAMTS13 ADAMTS14
ADAMTS15 ADAMTS16 ADAMTS16-DT ADAMTS17 ADAMTS18 ADAMTS19 ADAMTS2 ADAMTS20 ADAMTS3 ADAMTS4 ADAMTS5 ADAMTS6 ADAMTS7 ADAMTS7P1 ADAMTS7P3 ADAMTS7P4 ADAMTS8 ADAMTS9 ADAMTS9-AS1 ADAMTSL1 ADAMTSL2 ADAMTSL3 ADAMTSL4 ADAMTSL4-AS2 ADAMTSL5
ADAP1 ADAP2 ADAR ADARB1 ADARB2 ADARB2-AS1 ADAT1 ADAT2 ADAT3 ADCK1 ADCK2 ADCK5 ADCY1 ADCY10P1 ADCY2 ADCY3 ADCY4 ADCY5 ADCY6 ADCY6-DT ADCY7 ADCY8 ADCY9 ADCYAP1 ADCYAP1R1
ADD1 ADD2 ADD3 ADD3-AS1 ADGB ADGB-DT ADGRA1 ADGRA2 ADGRA3 ADGRA3P1 ADGRB1 ADGRB2 ADGRB3 ADGRD1 ADGRD2 ADGRE1 ADGRE2 ADGRE3 ADGRE5 ADGRF3 ADGRF5 ADGRF5P1 ADGRG1 ADGRG2 ADGRG3
ADGRG4 ADGRG5 ADGRG6 ADGRG7 ADGRL1 ADGRL1-AS1 ADGRL2 ADGRL3 ADGRL4 ADGRV1 ADH1C ADH4 ADH5 ADH5P2 ADH5P3 ADH7 ADHFE1 ADI1 ADIG ADIPOQ ADIPOR1 ADIPOR2 ADIRF ADISSP ADK
ADM ADM2 ADM5 ADNP ADNP-AS1 ADNP2 ADO ADORA1 ADORA2A ADORA2A-AS1 ADORA2B ADORA3 ADPGK ADPGK-AS1 ADPRH ADPRHL1 ADPRM ADPRS ADRA1A ADRA1B ADRA1D ADRA2A ADRA2B ADRA2C ADRB1
ADRB2 ADRM1 ADSL ADSS1 ADSS2 ADTRP AEBP1 AEBP2 AEN AF015720.1 AF038458.2 AF064858.3 AF064860.1 AF067845.1 AF067845.4 AF067845.5 AF106564.1 AF111167.1 AF111169.1 AF111169.2 AF111169.3 AF121898.1 AF124730.1 AF127936.1 AF129075.2

Factor: ERG (ETS transcription factor ERG)
